Organism: Homo sapiens
Source: Rat Genome Database disease ontology annotations
Evidence codes: EXP inferred from experiment; IAGP association of genotype and phenotype; ISS sequence or structural similarity

Genes annotated directly (1):
- NEXN (nexilin F-actin binding protein): EXP from CTD; IAGP from ClinVar; IAGP from OMIM; 12 more

Disease: dilated cardiomyopathy 1CC
A dilated cardiomyopathy that has material basis in mutation in the NEXN gene on chromosome 1p31.1.
Identifier: DOID:0110424
Synonyms: CMD1CC
Parent terms: is a autosomal dominant disease; is a dilated cardiomyopathy
